# ephrin receptor activity

Organism: Xenopus tropicalis
Source: Gene Ontology annotations
Aspect: molecular function
Evidence codes: IEA electronic annotation

Combining with an ephrin receptor ligand to initiate a change in cell activity.

Genes annotated directly: enables, IEA (13):
epha10, epha2, epha3, epha4, epha5, epha6, epha7, epha8, ephb1, ephb3, ephb4, ephb6, LOC100494929

Further genes annotated to more specific terms (3):
ephb2, LOC100488704, LOC108645842

Identifier: GO:0005003
Synonyms: Eph receptor activity
Parent terms: is a transmembrane receptor protein tyrosine kinase activity
Child terms with annotated genes: transmembrane-ephrin receptor activity (14)
